# BOI2

Organism: Saccharomyces cerevisiae
Source: YeastEnrichr library PPI Hubs BioGRID 2018
Set type: interaction partners of the named gene

Genes (67):
- ADG3 (SUN family beta-glucan-binding protein ADG3)
- AFR1 (Afr1p)
- AIM44 (Aim44p)
- BEM1 (phosphatidylinositol-3-phosphate-binding protein BEM1)
- BMH1 (14-3-3 family protein BMH1)
- BOI1 (Boi1p)
- BOI2 (Boi2p)
- BUD6 (formin-mediated actin nucleation enhancer)
- CBK1 (serine/threonine protein kinase CBK1)
- CCR4 (CCR4-NOT core exoribonuclease subunit CCR4)
- CDC24 (Rho family guanine nucleotide exchange factor CDC24)
- CDC28 (cyclin-dependent serine/threonine-protein kinase CDC28)
- CDC42 (Rho family GTPase CDC42)
- CDC55 (protein phosphatase 2A regulatory subunit CDC55)
- CLA4 (serine/threonine protein kinase CLA4)
- CMR1 (Cmr1p)
- CNA1 (calcineurin catalytic subunit A)
- CRM1 (exportin CRM1)
- DHH1 (DExD/H-box ATP-dependent RNA helicase DHH1)
- DIG1 (Dig1p)
- DIG2 (Dig2p)
- DSE1 (Dse1p)
- EPO1 (Epo1p)
- EXO70 (GTP-Rho binding exocyst subunit EXO70)
- EXO84 (exocyst subunit EXO84)
- FIR1 (Fir1p)
- FKS1 (1,3-beta-D-glucan synthase)
- FUS3 (mitogen-activated serine/threonine-protein kinase FUS3)
- HHF1 (histone H4)
- HHF2 (histone H4)
- HHT1 (histone H3)
- HHT2 (histone H3)
- HOG1 (mitogen-activated protein kinase HOG1)
- IML1 (GTPase-activating protein IML1)
- ISW1 (chromatin-remodeling ATPase ISW1)
- MET31 (Met31p)
- MPT5 (Mpt5p)
- MRS6 (GTPase-activating protein MRS6)
- MSB1 (Msb1p)
- NAM7 (ATP-dependent RNA helicase NAM7)
- NBA1 (Nba1p)
- NBP2 (adaptor protein NBP2)
- NDC80 (kinetochore-associated Ndc80 complex subunit NDC80)
- NIS1 (Nis1p)
- PAR32 (Par32p)
- RAS1 (Ras family GTPase RAS1)
- RGA2 (GTPase-activating protein RGA2)
- RHO4 (Rho family GTPase RHO4)
- RPB3 (DNA-directed RNA polymerase II core subunit RPB3)
- RSR1 (Ras family GTPase RSR1)
- SEC1 (Sec1p)
- SEC15 (Rab GTPase-binding exocyst subunit SEC15)
- SEC3 (GTP-Rho binding exocyst subunit SEC3)
- SEC4 (Rab family GTPase SEC4)
- SEC5 (exocyst subunit SEC5)
- SEC6 (SNARE-binding exocyst subunit SEC6)
- SEC8 (exocyst subunit SEC8)
- SHO1 (osmosensor SHO1)
- SPT16 (chromatin-remodeling protein SPT16)
- SSB2 (Hsp70 family ATPase SSB2)
- STE20 (mitogen-activated protein kinase kinase kinase kinase STE20)
- TMA46 (translation machinery-associated protein TMA46)
- TPK1 (cAMP-dependent protein kinase catalytic subunit TPK1)
- VTS1 (Vts1p)
- YAP6 (Yap6p)
- YER158C (uncharacterized protein)
- ZDS2 (Zds2p)
